Disease: Hao-Fountain Syndrome
Species: Homo sapiens
Database: Rat Genome Database disease ontology annotations
Description: This disease is a neurodevelopmental disorder characterized by global developmental delay, variably impaired intellectual development with significant speech delay, behavioral abnormalities, such as autism, and mild dysmorphic facies.
Identifier: DOID:9001064
Synonyms: HAFOUS; HAO-FOUNTAIN SYNDROME DUE TO USP7 MUTATION; intellectual developmental disorder with impaired speech, behavioral abnormalities, and dysmorphic facies; USP7-related condition; USP7-related neurodevelopmental disorder
Parent terms: is a Facies; is a Neurodevelopmental Disorders
Evidence codes: IAGP association of genotype and phenotype

Genes annotated directly (2):
- PPFIA3 (PPFI scaffold protein A3): IAGP from ClinVar; IAGP from ClinVar PMID:25741868
- USP7 (ubiquitin specific peptidase 7): IAGP from ClinVar; IAGP from OMIM; IAGP from ClinVar PMID:17576681; 3 more
